Gene list: ATF2
Organism: Homo sapiens
Source: Harmonizome dataset MSigDB Cancer Gene Co-expression Modules
Set type: co-expressed gene
Association: gene-gene associations by co-expression of genes across collections of microarray samples
Measurement: gene expression by microarray or RNA-seq
activating transcription factor 2. This gene encodes a transcription factor that is a member of the leucine zipper family of DNA binding proteins. The encoded protein has been identified as a moonlighting protein based on its ability to perform mechanistically distinct functions This protein binds to the cAMP-responsive element (CRE), an octameric palindrome. It forms a homodimer or a heterodimer with c-Jun and stimulates CRE-dependent transcription. This protein is also a histone acetyltransferase (HAT) that specifically acetylates histones H2B and H4 in vitro; thus it may represent a class of sequence-specific factors that activate transcription by direct effects on chromatin components. The encoded protein may also be involved in cell's DNA damage response independent of its role in transcriptional regulation. Several alternatively spliced transcript variants have been found for this gene [provided by RefSeq, Jan 2014] (NCBI Entrez Gene Database, 1386)
Link: http://www.broadinstitute.org/gsea/msigdb/cards/MORF_ATF2

Genes (331):
ABCB1, ABCB10, ABCC8, ABO, ADAM20, ADAM22, ADAMTS3, ADAMTSL3, ADCYAP1, ADGRL2, ADRA1A, AKAP3, AMMECR1, ANXA10, AOC4P, APOBEC1, AQP7, ARFGEF2, ARL3, ATF2, ATP10B, ATP2B2, ATP4B, ATP6V0A2, ATP8B1,
ATXN3, B4GALT6, BARX2, BCL2L11, BIRC5, BMP10, BRCA1, BRD4, BRINP3, BRWD1, C1orf216, C6, CACNA2D1, CADM4, CALN1, CAMK4, CAMTA1, CCL16, CCN6, CCR3, CDC42BPA, CDC73, CDH4, CDH8, CDKL5,
CDR1, CEP162, CFH, CHRNB4, CHST1, CLCN3, CMKLR2, CNTN6, COL14A1, COL19A1, COL8A1, COLGALT2, COQ7, COX6A2, CPB2, CPEB3, CRHR1, CTRL, CTSB, CXCL5, CYP11A1, CYP2C19, CYP2E1, CYP4F2, DAZL,
DBT, DDI2, DDX52, DEPDC5, DGCR5, DKFZP434C153, DMD, DMPK, DNAJC16, DNAJC22, DRC3, DRD1, EDIL3, EHHADH, ELAVL2, ELOVL6, EPHB2, ERCC4, EXOC4, EYA1, F2RL1, F2RL3, FAM110B, FAM13A, FAM153B,
FAS, FBXL4, FGA, FGF18, FGF2, FLJ16124, FLRT2, FNTB, FOSL1, FRY, FSHR, FUT1, FZD5, GABRB2, GCA, GCM1, GHRHR, GJB5, GLE1, GLRA3, GNG4, GPR15, GPR171, GPR18, GPR19,
GRIK1, GUCY2C, GUCY2F, GYS2, H3C6, HCRTR2, HEPH, HNF1A, HOXB7, HOXC11, HSD3B2, HSPA1L, HTR1E, IFNA1, IFNA10, IFNA14, IFNA2, IFNA8, IFNW1, IGKV7-3, IL11RA, IL13RA1, IL16, IL4, IL7,
IPO9, ISL1, ITGBL1, ITIH3, JADE3, JRKL, KCNA5, KLHL23, KLRC4, KPNA1, KRR1, KRT2, KRT33A, KRT34, KRT83, KRT86, LDB3, LECT2, LGI1, LILRA1, LILRA4, LORICRIN, LPAR4, LRP4, MAGEA8,
MAGEA9, MAGI1, MAP2, MAP2K6, MAP2K7, MAP3K1, MASP2, MC5R, MDM2, MFN1, MGA, MINDY2, MLLT10, MON2, MPP3, MPZL1, MSH3, MSL3, MYH2, MYT1, NEB, NEDD4L, NFAT5, NFX1, NHEJ1,
NOL4, NOS2, NPAS2, NPFF, NR1I2, NR3C2, NTNG2, NXPE3, NXPH2, OR10H3, OR2B6, P2RY10, PART1, PAX6, PAX7, PAXIP1, PCDHB17P, PCM1, PDE10A, PDE4D, PDE6A, PGM3, PHF10, PHLDB1, PHOX2B,
PIK3C2A, PLA2R1, PLEKHB1, PLPPR4, PLXNA3, POLR1HASP, POLR2K, POLR3F, POU6F1, POU6F2, PPM1E, PPP1R12B, PPP2R5B, PRKCA, PRPS1L1, PSD, PSG1, PTEN, PTPN20, PTPRB, PTPRR, PTPRS, PVR, R3HCC1L, RAD51D,
RB1CC1, RBBP7, RBMXL1, REPS2, RGS7, RNF24, ROR2, RORB, RPS6KA5, RREB1, RUNX2, RXRG, RYR3, S100A5, SCN7A, SEMA6A, SERPINA4, SGCD, SIM2, SIX6, SLC14A1, SLC14A2, SLC15A1, SLC16A5, SLC17A1,
SLC17A3, SLC33A1, SLC46A3, SLC4A8, SLC6A2, SLC6A4, SMYD3, SOAT2, SOCS6, SPA17, SPAG11B, SPATA2, SPRR2C, SRPK3, ST8SIA1, STAC, STAG1, STARD5, SULT4A1, SUPT3H, SYT5, TACC2, TANC2, TBX19, TBXT,
TENM4, TFDP2, THPO, TLE1, TLL1, TMEM26, TNIK, TNK1, TPD52L1, TRIM24, TRIO, TSHB, TSPAN2, TSSK2, TTTY1, UBE4B, ULK2, USP20, USP46, WBP4, ZBTB14, ZBTB33, ZBTB40, ZNF132, ZNF134,
ZNF141, ZNF157, ZNF202, ZNF266, ZNF33B, ZSCAN26
